PAX5 (paired box 5) (part 3 of 4)
Homo sapiens, UniBind robust binding sites

Method: ChIP-seq peaks with a well-placed motif match, within 1000 bases of a transcription start site; from most of the collection's experiments

Genes with a site, most supported first, continued:
ACADSB, HMX3, BUB3, FAM53B, EEF1AKMT2, ENSG00000258539, AL731577.2, ENSG00000289280, EDRF1, EDRF1-DT, AL158835.2, ADAM8, TUBGCP2, ZNF511, ZNF511-PRAP1, ECHS1, AL360181.4, MTG1, RIC8A, MIR6743, ENSG00000289568, PTDSS2, LOC124906938, HRAS, LRRC56,
RASSF7, LMNTD2, MIR210, MIR210HG, IRF7, DEAF1, TALDO1, SLC25A22, PANO1, PIDD1, POLR2L, TSPAN4, AP2A2, BRSK2, MOB2, CTSD, AC068580.1, ENSG00000250644, CD81-AS1, KCNQ1OT1, CARS1, AC108448.3, ZNF195, RHOG, TRIM6,
TRIM6-TRIM34, AC104389.5, C11orf42, FHIP1B, CNGA4, SMPD1, APBB1, RRP8, ILK, AC091564.2, TAF10, PPFIBP2, CYB5R2, DENND2B, AKIP1, TMEM9B, ENSG00000254860, ZNF143, ZNF143-AS1, SBF2-AS1, ENSG00000254554, EIF4G2, LOC101928053, BMAL1, ENSG00000290083,
ENSG00000254791, RRAS2, CALCB, CALCP, C11orf58, RPS13, PIK3C2A, NUCB2, KCNC1, SERGEF, SAA2, SAA1, RNA5SP334, HPS5, GTF2H1, LDHA, TSG101, ENSG00000289499, NAV2, ENSG00000270607, HTATIP2, ENSG00000254906, AC110058.1, ARL14EP, ARL14EP-DT,
ELP4, IMMP1L, C11orf91, CD59, EHF, TRIM44, LDLRAD3, RNU6-99P, AC068205.2, MAPK8IP1, PHF21A, ENSG00000254871, ENSG00000289990, DGKZ, ZNF408, ARHGAP1, ARFGAP2, MADD, SPI1, CELF1, KBTBD4, NDUFS3, AGBL2, PTPRJ, OR5G3,
ENSG00000290749, CNOT12, AP000781.1, SSRP1, SLC43A3, RTN4RL2, ZDHHC5, OR5B2, ENSG00000288788, FAM111B, ENSG00000289635, FAM111A-DT, LOC100422399, DTX4, OSBP, ENSG00000255139, CCDC86, AP000777.2, PRPF19, ENSG00000257052, TMEM109, TMEM109-DT, LINC02954, VPS37C, VWCE,
TMEM216, CPSF7, SDHAF2, ENSG00000256591, LRRC10B, MIR4488, TMEM258, FEN1, MIR611, FADS2, FADS1, MIR1908, BEST1, FTH1, ENSG00000279491, LINC02733, INCENP, AP002793.1, SCGB2A1, ENSG00000254454, AP001363.2, EEF1G, ENSG00000289562, ROM1, EML3,
B3GAT3, BSCL2, HNRNPUL2, HNRNPUL2-BSCL2, TMEM223, MIR6514, SNHG1, SNORD25, SNORD26, ATL3, ZFTA, SPINDOC, VEGFB, KCNK4, KCNK4-CATSPERZ, ESRRA, RPS6KA4, LINC02724, SLC22A11, ENSG00000289058, SF1, ENSG00000269038, MEN1, CDC42BPG, ARL2,
ARL2-SNX15, CDCA5, ZFPL1, TM7SF2, AP003068.1, ENSG00000254455, CDC42EP2, TIGD3, ENSG00000289231, ENSG00000278144, ENSG00000278050, SCYL1, ZNRD2, ENSG00000260233, RELA, RELA-DT, KAT5, AP5B1, CFL1, MUS81, CCDC85B, FOSL1, DRAP1, C11orf68, SART1,
PACS1, AP006287.2, KLC2, LOC124902694, CNIH2, ENSG00000245156, AP001107.2, YIF1A, BBS1, RBM4B, TOP6BL, SPTBN2, RCE1, PC, KDM2A, GRK2, AP001885.2, RAD9A, PPP1CA, TBC1D10C, RPS6KB2, CORO1B, TMEM134, CDK2AP2, ENSG00000289343,
GSTP1, GLTC1, CHKA, ENSG00000255236, C11orf24, LOC105369363, LRP5, PPP6R3, ENSG00000260877, ENSG00000255606, ENSG00000246889, ENSG00000279459, ENSG00000214534, NUMA1, LRRC51, LRTOMT, LAMTOR1, CLPB, PDE2A, PDE2A-AS1, ARAP1, STARD10, ATG16L2, FCHSD2, FAM168A,
PAAF1, COA4, C2CD3, PPME1, PGM2L1, AP001085.1, MIR548AL, SPCS2, XRRA1, NEU3, AP001972.4, ENSG00000255136, LRRC32, AP003119.3, PAK1, CLNS1A, ALG8, KCTD21-AS1, USP35, KCTD21, ENSG00000288538, GAB2, NARS2-AS1, PRCP, DDIAS,
RAB30, DLG2, TMEM126B, TMEM126A, EED, ENSG00000288809, SMCO4, MED17, PANX1, PIWIL4-AS1, AMOTL1, SRSF8, ENDOD1, ENSG00000245552, FAM76B, CEP57, MAML2, CCDC82, JRKL, TRPC6, KIAA1191P2, CEP126, TMEM123, TMEM123-DT, PDGFD,
AASDHPPT, KBTBD3, SLC35F2, ACAT1, AP002433.1, FDX1, SIK2, ALG9, DLAT, TTC12, TTC12-DT, DRD2, RBM7, C11orf71, ENSG00000255663, LINC02703, ZPR1, ENSG00000235910, PCSK7, RNF214, CEP164, AP000892.1, MPZL3, UBE4A, TMEM25,
TTC36-AS1, ENSG00000255239, DDX6, AP004609.3, COX7CP3, BCL9L, RNF26, USP2, USP2-AS1, NECTIN1, ENSG00000254854, LOC105369527, GRIK4, SC5D, ENSG00000289391, ENSG00000271022, SORL1, SORL1-AS1, HSPA8, AP000926.2, LOC124900305, NRGN, MSANTD2, MSANTD2-AS1, RPUSD4,
SIRAL1, DCPS, TIRAP-AS1, ETS1, MIR6090, KCNJ5, SNX19, KDM5A, NINJ2, NINJ2-AS1, DCP1B, AC005342.1, AC005293.1, AC005841.1, FOXM1, RHNO1, LOC124902860, TULP3, CRACR2A, ENSG00000283138, ENSG00000256969, CCND2, ENSG00000285901, FERRY3, RAD51AP1,
DYRK4, CHD4, ENSG00000285238, ZNF384, ENSG00000289303, MLF2, PTMS, CDCA3, ATN1, C1RL, C1RL-AS1, ZNF705A, AICDA, PHC1, AC006581.2, AC006581.1, LOC374443, CD69, MAGOHB, SMIM10L1, AC134349.1, MANSC1, DUSP16, CREBL2, GPR19,
DDX47, EMP1, ATF7IP, ENSG00000244573, ENSG00000290040, PLBD1, PLBD1-AS1, H2AJ, ENSG00000289909, ARHGDIB, RERG, DERA, MGST1, ENSG00000240328, PYROXD1, ENSG00000255627, ETNK1, KRAS, RASSF8, RASSF8-AS1, AC022509.3, ENSG00000255968, TM7SF3, PPFIBP1, MRPS35,
ENSG00000256377, KLHL42, MANSC4, AC009511.2, CAPRIN2, LINC00941, AC010198.1, FLJ13224, DENND5B, RESF1, ENSG00000255760, DNM1L, YARS2, AC087588.3, ENSG00000274293, RPL7AP74, YAF2, PPHLN1, ZCRB1, PRICKLE1, PUS7L, IRAK4, TWF1, ARID2, ENSG00000289229,
PCED1B-AS1, RPAP3, ENSG00000257433, HDAC7, VDR, AC121338.2, TMEM106C, ENSG00000279840, CCNT1, SPMIP11, CACNB3, ARF3, ENSG00000272822, WNT1, KMT2D, ENSG00000258017, TUBA1B, TROAP, C1QL4, SPATS2, NCKAP5L, BCDIN3D-AS1, AQP6, SMARCD1, CERS5,
CSRNP2, RNU6-199P, TFCP2, SCN8A, NR4A1, ATG101, TNS2-AS1, RARG, PCBP2, MAP3K12, ATP5MC2, CALCOCO1, SMUG1, OR10AE3P, CD63, CD63-AS1, PYM1, RPS26, AC034102.3, RNF41, ANKRD52, COQ10A, CS, ENSG00000257303, PAN2,
TIMELESS, BAZ2A, NEMP1, NAB2, R3HDM2, R3HDM2-DT, GLI1, ARHGAP9, MARS1, DDIT3, LOC128125814, MBD6, DCTN2, PIP4K2C, B4GALNT1, METTL1, EEF1AKMT3, ENSG00000257921, TSFM, LRIG3-DT, SLC16A7, MON2, MON2-AS1, PPM1H, SRGAP1,
AC135279.4, RASSF3, AC025262.4, WIF1, LEMD3, LOC124902953, LLPH, LLPH-DT, HELB, DYRK2, ENSG00000251301, RAP1B, ENSG00000289173, NUP107, LOC100507250, YEATS4, FRS2, CCT2, MIR3913-1, MIR3913-2, RAB3IP-DT, ENSG00000289283, KCNMB4, ZFC3H1, RAB21,
TBC1D15, ATXN7L3B, AC025257.1, CAPS2, ENSG00000258077, ZDHHC17, E2F7, PAWR, ENSG00000258044, ENSG00000257820, AC024909.1, AC010201.3, BTG1, ENSG00000245904, MTCH2P2, UBE2N, SOCS2, SOCS2-AS1, PLXNC1, MIR5700, TMCC3, NR2C1, VEZT, FGD6, CDK17,
CFAP54, SLC25A3, APAF1, BLTP3B, BLTP3B-DT, UTP20, ARL1, AC063948.1, GNPTAB, DRAM1, RPL9P24, DRAM1-AS1, WASHC3, ENSG00000257994, CHST11, APPL2, AC078874.1, CKAP4, AC079174.1, POLR3B, RIC8B, ENSG00000257545, ABTB3, PRDM4, ENSG00000258072,
SART3, ISCU, MIR4496, CORO1C, SSH1, ALKBH2, UNG, FAM222A, TCHP, C12orf76, GPN3, FAM216A, VPS29, RAD9B, ENSG00000278993, RN7SL387P, PPP1CC, PHETA1, LINC02356, SH2B3, ALDH2, ERP29, TMEM116, TRAFD1, PTPN11,
RPH3A, OAS2, DTX1, LHX5, ENSG00000257935, MED13L, HRK, FBXW8, TAOK3, BICDL1, PXN, RNU4-2, SIRT4, DYNLL1, RNF10, LOC128071547, MLEC, SPPL3, ENSG00000286493, P2RX4, TMEM120B, RHOF, AC084018.1, AC084018.2, SETD1B,
PSMD9, ENSG00000256950, AC069503.4, MLXIP, IL31, B3GNT4, CCDC62, HIP1R, ARL6IP4, MPHOSPH9, MTRFR, SBNO1, MIR8072, SNRNP35, TMED2, ENSG00000247373, ATP6V0A2, RPL27P12, DNAH10, NCOR2, RNU6-927P, UBC, MIR5188, TMEM132C, GLT1D1,
RAN, RNA5SP378, AC131009.3, PXMP2, POLE, ENSG00000256632, GOLGA3, CHFR, ENSG00000236617, ENSG00000121388, AL355001.2, ZMYM2, GJB6, CRYL1, IL17D, AL161772.1, ENSG00000279135, EEF1AKMT1, LATS2, MICU2, FGF9, ENSG00000289860, LINC00327, MIPEP, PCOTH,
SPATA13, ENSG00000273167, ENSG00000251299, NUP58, AL590787.1, RNF6, AL138966.2, USP12, ENSG00000230641, RASL11A, LNX2, ENSG00000186184, AL136439.1, LINC00543, POMP, ENSG00000289569, SLC7A1, ENSG00000232117, KATNAL1, LINC00426, ENSG00000225039, UBE2L5, HSPH1, B3GLCT, ENSG00000237637,
N4BP2L2, PDS5B, SPART-AS1, ALG5, EXOSC8, FOXO1, SLC25A15, WBP4, AKAP11, TNFSF11, DNAJC15, NUFIP1, GPALPP1, TPT1, ENSG00000170919, SLC25A30, ENSG00000251015, COG3, LCP1, LRCH1, ESD, SUCLA2, NUDT15, MED4, RB1-DT,
RCBTB2, AL157813.1, ENSG00000289900, ENSG00000176882, EBPL, TRIM13, MIR3613, ENSG00000176124, ENSG00000275559, ENSG00000276089, RNASEH2B, FAM124A, INTS6-AS1, INTS6, DHRS12, ENSG00000231856, NEK3, ENSG00000290856, SUGT1, SUGT1-DT, CNMD, DIAPH3, TDRD3, PCDH9, KLF5,
AL353660.1, TBC1D4, AC000403.1, CLN5, ENSG00000283208, POU4F1, NDFIP2, NDFIP2-AS1, SLITRK5, MIR4500HG, ENSG00000289878, GPR180, ABCC4, MTND5P2, RAP2A, AL442067.3, STK24, ENSG00000224418, DOCK9, UBAC2, UBAC2-AS1, ENSG00000280734, AL355338.1, GGACT, TMTC4,
ENSG00000289594, TPP2, BIVM, BIVM-ERCC5, EFNB2, ABHD13, TNFSF13B, LOC101927712, CARS2, AL442128.2, ENSG00000290808, ARHGEF7, AL353704.1, AL139384.2, ADPRHL1, ENSG00000233695, CCNB1IP1, OSGEP, APEX1, ENSG00000259130, ZNF219, TOX4, TRAV32, MRPL52, ENSG00000280129,
ACIN1, C14orf119, RNF212B, DHRS4-AS1, CPNE6, PCK2, DCAF11, RNF31, PSME2, ENSG00000259529, REC8, LINC01551, LINC02282, G2E3, SCFD1, DTD2, ENSG00000203546, ARHGAP5, ENSG00000258655, RNU6-7, AL161665.2, RNU6-8, SPTSSA, EAPP, PSMA6,
MBIP, AL132857.1, GEMIN2, TRAPPC6B, MIA2, MIA2-AS1, ENSG00000258536, RRAGAP1, DORIP1, ENSG00000258633, PRPF39, PRPF39-DT, FKBP3, FANCM, LRR1, RPS29, POLE2, KLHDC2, CDKL1, AL359397.1, ATL1, NIN, FRMD6, ENSG00000258537, RTRAF,
NID2, ERO1A, STYX, GNPNAT1, GNPNAT1-DT, AL163953.1, AL365295.1, CGRRF1, SAMD4A, LGALS3, DLGAP5, FBXO34, FBXO34-AS1, KTN1, KTN1-AS1, AL138995.1, ARID4A, JKAMP, L3HYPDH, DHRS7, PPM1A, MNAT1, HIF1A, ENSG00000258777, ENSG00000288928,
ENSG00000259093, PPP2R5E, ENSG00000261242, SYNE2, MTHFD1, ENSG00000234911, ZBTB25, ZBTB1, HSPA2, HSPA2-AS1, PLEKHG3, CHURC1-FNTB, CHURC1, RAB15, GPHN, PIGH, ARG2, VTI1B, RDH11, RAD51B, AL121820.2, DCAF5, EXD2, SRSF5, PCNX1,
AC004825.2, SIPA1L1, SIPA1L1-AS1, RGS6, DCAF4, PSEN1, ENSG00000133961, RIOX1, ACOT2, PNMA1, MIDEAS, MIR4505, LINC02274, BBOF1, ENTPD5, ABCD4, LTBP2, FCF1, AREL1, RPS6KL1, MLH3, FOS, ENSG00000259687, TTLL5, ERG28,
ANGEL1, LINC02288, AHSA1, ALKBH1, SLIRP, SNW1, SLIRP-OT1, NRXN3, GALC, PTPN21, AL162171.1, ZC3H14, EML5, FOXN3, FOXN3-AS1, TDP1, PSMC1, NRDE2, LINC02321, DGLUCY, AL135818.1, GPR68, AL135818.3, ITPK1, UBR7,
GON7, ENSG00000275033, BDKRB2, ENSG00000258691, ATG2B, GSKIP, VRK1, LINC02325, BCL11B, CCNK, SETD3, CCDC85C, AL160313.1, RNU1-47P, YY1, ENSG00000258982, ENSG00000258666, SNORD114-1, ENSG00000225746, ENSG00000200832, SNORD114-3, SNORD114-17, SNORD114-18, AL137779.1, RCOR1,
AL132801.1, CDC42BPB, ENSG00000289207, ENSG00000259374, LINC00605, RAP2CP1, ZFYVE21, XRCC3, PPP1R13B, PPP1R13B-DT, ATP5MJ, ADSS1, AL583722.2, CDCA4, GPR132, AL928654.2, CRIP2, IGHVIII-5-1, IGHVIII-38-1, ENSG00000254134, IGHV5-78, MIR5195, ENSG00000276141, ENSG00000290399, UBE3A,
RNA5SP390, OCA2, NSMCE3, ARHGAP11B-DT, ARHGAP11B, LINC02352, OTUD7A, ENSG00000288726, EMC7, PGBD4, SLC12A6, NOP10, NUTM1, LPCAT4, AQR, ZNF770, LOC105370764, AC078909.1, TSLIG3B, RASGRP1, THBS1, AC023908.1, EIF2AK4, SRP14, SRP14-DT,
BMF, INAFM2, DISP2, ENSG00000289148, KNL1, RAD51, RAD51-AS1, GCHFR, C15orf62, RHOV, ENSG00000274798, VPS18, OIP5-AS1, ITPKA, RPAP1, MAPKBP1, SPTBN5, LOC105370792, EHD4, PLA2G4E-AS1, HAUS2, LRRC57, ENSG00000285942, TMEM62, MAPDA,
LCMT2, MFAP1, TRIM69, SHF, AC051619.8, GATM, AC025580.3, AFG2B, COXFA4L3, BLOC1S6, ENSG00000260170, SQOR, SLC12A1, MYEF2, CTXN2, FBN1, FBN1-DT, GALK2, SPPL2A, DMXL2, TMOD3, LEO1, MAPK6-DT, ENSG00000259712, BCL2L10,
MYO5A, ARPP19, ATOSA, ENSG00000287500, PYGO1, ZNF280D, TCF12, ENSG00000285253, TCF12-DT, AC018904.2, RNF111, FAM81A, GTF2A2, ICE2, RORA-AS1, AC107905.1, ENSG00000259564, TLN2, TPM1, ENSG00000259498, LACTB, RAB8B, APH1B, USP3, AC007950.2,
HERC1, DAPK2, PPIB, CSNK1G1, TRIP4, ZNF609, PIF1, PLEKHO2, ENSG00000249240, PDCD7, PARP16, RNU5A-1, ENSG00000289992, ZWILCH, RPL4, SMAD6, SMAD3, ENSG00000259347, CLN6, ENSG00000260007, ANP32A, RPLP1, ENSG00000259215, ENSG00000289525, TLE3,
SENP8, PARP6, BBS4, HIGD2B, ENSG00000280309, EDC3, ULK3, FAM219B, ENSG00000260483, SIN3A, PTPN9, SNUPN, ENSG00000260235, IMP3, AC105020.6, UBE2Q2, TMEM266-AS1, SCAPER, HMG20A, PEAK1, TBC1D2B, SH2D7, IDH3A, ENSG00000273512, MORF4L1,
MTHFS, AC015871.7, ZFAND6, FAH, CEMIP, TLNRD1, MEX3B, EFL1, SAXO2, ENSG00000259637, TM6SF1, AC024270.5, HDGFL3, ZSCAN2, ENSG00000254779, LOC105370947, WDR73, SEC11A, DET1, ENSG00000173867, ISG20, POLG, POLG-DT, ENSG00000279708, MIR9-3HG,
TICRR, MESP1, MIR5094, ARPIN, ARPIN-AP3S2, RN7SL346P, GDPGP1, NGRN, ENSG00000275674, IQGAP1, SLCO3A1, FAM174B, CHD2, MIR3175, MIR1469, ARRDC4, LINC02351, IGF1R, SYNM, ENSG00000259475, TTC23, LRRC28, AC090907.3, SNRPA1, SNRPA1-DT,
ENSG00000289271, POLR3K, SNRNP25, RHBDF1, MPG, LUC7L, PGAP6, RPL23AP5, DECR2, PIGQ, ENSG00000282907, ENSG00000228201, STUB1, STUB1-DT, FBXL16, CACNA1H, TSR3, GNPTG, UNKL-AS1, CRAMP1, IFT140, JPT2, MAPK8IP3, NME3, MRPS34,
EME2, NUBP2, SPSB3, HAGH, FAHD1, HS3ST6, GFER, ZNF598, NHERF2, MLST8, PGP, E4F1, ECI1, ATP6V0C, ENSG00000259784, AMDHD2, MIR3178, PDPK1, ENSG00000215154, LOC652276, ENSG00000260565, KCTD5, ENSG00000279901, ELOB, AC092117.1,
PKMYT1, AC004233.3, AC004233.1, TNFRSF12A, CLDN6, HCFC1R1, THOC6, LOC124903629, ZNF174, ZSCAN32, SLX4, CREBBP, LINC01569, CORO7-PAM16, CORO7, HMOX2, NMRAL1, ENSG00000261442, NUDT16L1, DNAAF8, ANKS3, ZNF500, ROGDI, ENSG00000285952, ABAT,
CARHSP1, CARHSP1-DT, USP7, USP7-AS1, NUBP1, ENSG00000289073, CLEC16A, SNN, TXNDC11, ENSG00000262420, AC010654.1, RSL1D1, ENSG00000263307, ENSG00000241641, MIR365A, NTAN1, MARF1, MIR484, CEP20, ABCC1, ENSG00000260430, ITPRIPL2, ENSG00000261427, SYT17, TMC5,
AC130456.4, GDE1, ACSM5, THUMPD1, LDAF1, ENSG00000258186, ENSG00000291073, METTL9, OTOA, RRN3P1, EEF2K, SCNN1G, COG7, LOC124903667, NDUFAB1, PRKCB, LINC02175, AC133552.5, ZKSCAN2, ZKSCAN2-DT, IL4R, AC106739.1, KATNIP, GTF3C1, RABEP2,
LAT, ENSG00000198106, ENSG00000289029, SLC7A5P1, ENSG00000288632, RN7SKP127, KIF22, MAZ, AC009133.4, PAGR1, MVP, ENSG00000238045, CDIPT, CDIPTOSP, AC120114.2, KCTD13, ENSG00000247735, TAOK2, LOC112694756, PPP4C, ZNF771, DCTPP1, ZNF747, ZNF747-DT, ENSG00000261459,
PHKG2, RNF40, CFAP119, ENSG00000280211, SETD1A, AC135048.3, STX4, ITGAD, ARMC5, AC026471.1, AC026471.3, KRABD5, ZNF267, ENSG00000280376, ORC6, HDIP1, NETO2, ENSG00000260281, N4BP1, ENSG00000289119, AC007610.2, ENSG00000260031, SNX20, CHD9, AKTIP,
RPGRIP1L, FTO, ENSG00000245694, ENSG00000289307, AMFR, OGFOD1, NUP93, HERPUD1, NLRC5, CFAP263, GINS3, AC009118.2, GOT2, ENSG00000245768, ENSG00000259844, TK2, CKLF, CKLF-CMTM1, CMTM3, AC018557.1, RRAD, CIAO2B, CES2, PHAF1, TRADD,
ENSG00000265690, HSF4, FBXL9P, TMEM208, LRRC36, KCTD19, HSD11B2, AC009061.1, ATP6V0D1, ATP6V0D1-DT, ENSG00000280214, AC027682.4, ENKD1, C16orf86, THAP11, PSMB10, ENSG00000261884, SLC12A4, PLA2G15, SLC7A6OS, PRMT7, SMPD3, AC099521.3, SNTB2, VPS4A,
PDF, TERF2, NFAT5, MIR1538, NQO1, NQO1-DT, DDX19B, ST3GAL2, COG4, SF3B3, AC010547.2, PHLPP2, AC009097.4, AP1G1, ATXN1L, AC009127.1, ZNF821, DHX38, TXNL4B, AC116667.1, AC009053.2, PDPR2P, WDR59, ZNRF1, AC009163.7,
KARS1, ENSG00000166848, ENSG00000287194, WWOX, GCSH, ENSG00000260643, ENSG00000284512, AC099524.1, ENSG00000289733, ENSG00000197943, HSDL1, DNAAF1, COTL1, ZDHHC7, LINC02139, CLMB, AC092723.5, ENSG00000268804, FENDRR, C16orf95, C16orf95-DT, ZCCHC14, ZCCHC14-DT, BANP, ZC3H18,
ENSG00000289151, SNAI3, RNF166, CTU2, CDT1, GALNS, TRAPPC2L, CBFA2T3, AC135782.3, AC009113.2, ENSG00000197912, ENSG00000200084, CPNE7, CDK10, LINC02166, TCF25, MC1R, TUBB3, AC092143.2, TLCD3A, AC087392.5, YWHAE, PITPNA, RILP, WDR81,
RTN4RL1-AS1, DPH1, OVCA2, AC090617.10, ENSG00000262810, AC090617.1, ENSG00000280242, METTL16, PAFAH1B1, P2RX5, P2RX5-TAX1BP3, NCBP3, CAMKK1, ANKFY1, UBE2G1, AC118754.2, PELP1, RPS12P29, PELP1-DT, ZMYND15, CXCL16, C17orf107, PFN1, AC004771.4, AC087500.2,
RABEP1, DHX33, ENSG00000262099, MIS12, NLRP1, PIMREG, MED31, C17orf100, FBXO39, ENSG00000279296, TEKT1, RNASEK-C17orf49, BACC1, MIR497, MIR195, SLC16A13, ACADVL, DLG4, ELP5, CTDNEP1, SLC2A4, EIF5A, GPS2, NEURL4, KCTD11,
NLGN2, TMEM256, ENSG00000262481, AC113189.1, SENP3, EIF4A1, ENSG00000264772, CD68, SOX15, FXR2, CHD3, CNTROB, TRAPPC1, MIR4521, AURKB, LINC00324, PFAS, RPL26, ENSG00000263809, ENSG00000288750, PIK3R5, PIK3R5-DT, USP43, AC118755.2, AC027045.2,
SCO1, ADPRM, ZNF18, ENSG00000289910, MAP2K4, RPL21P122, MYOCD, HS3ST3A1, PMP22, LOC124903931, ENSG00000279660, ZNF286A, ENSG00000255104, ADORA2B, CENPV, AC093484.2, FLCN, ENSG00000264187, COPS3, RASD1, SREBF1, DRC3, TOM1L2, ENSG00000280198, ALKBH5,
LLGL1, FLII, EVPLL, FOXO3B, ZNF286B, SACK1G, B9D1, AC124066.1, SLC47A1, ULK2, AC015726.2, USP22, WSB1, MIR4522, KSR1, TNFAIP1, IFT20, SLC46A1, AC015917.2, PIGS, ALDOC, TLCD1, AC010761.5, ERAL1, FLOT2,
AC024267.6, SEZ6, ABHD15, GIT1, ENSG00000263370, RPL21P123, AC023389.1, CPD, ENSG00000264538, CRLF3, RPS17P3, TEFM, AC138207.9, AC138207.4, RAB11FIP4, UTP6, LNCMB1, CDK5R1, AC079336.1, AC079336.4, ENSG00000279781, SPACA3, AC024610.2, LIG3, NLE1,
SLFN5, AC022916.1, CCL3-AS1, CCL4, GGNBP2, MRM1, TADA2A, ACACA, AC243571.2, DDX52, MRPL45, MIR4734, AC006449.6, MLLT6, CISD3, CWC25, MIR4727, LASP1, PLXDC1, RPL19, FBXL20, AC005288.1, IKZF3, ZPBP2, ORMDL3,
LRRC3C, AC090844.2, PSMD3, THRA, RAPGEFL1, ENSG00000264488, KRT10-AS1, ENSG00000278954, EIF1, FKBP10, AC125257.1, KLHL11, ODAD4, NKIRAS2, DHX58, STAT5B, AC099811.5, STAT5A, ATP6V0A1, NAGLU, ENSG00000266929, COASY, PSMC3IP, AC067852.5, PLEKHH3,
EZH1, VPS25, BECN1, PSME3, MIR6781, PTGES3L-AARSD1, RUNDC1, PTGES3L, RND2, WHSC1L2P, TMEM101, TMUB2, ASB16-AS1, ATXN7L3, ATXN7L3-AS1, AC003102.1, FAM171A2, GPATCH8, GJC1, NMT1, DCAKD, HEXIM1, AC142472.1, FMNL1, ENSG00000267121,
MAP3K14, AC091132.2, ENSG00000264070, ENSG00000291175, KANSL1, KANSL1-AS1, ITGB3, ENSG00000259753, AC040934.1, SCRN2, CDK5RAP3, COPZ2, MIR152, SNX11, SKAP1, HOXB3, AC103702.1, HOXB9, UBE2Z, ENSG00000248278, SNF8, ENSG00000289021, ABI3, GNGT2, ZNF652,
ZNF652-AS1, ENSG00000229944, NGFR, SLC35B1, AC015795.1, FAM117A, KAT7, PDK2, ENSG00000250282, H1-9P, COL1A1, ENSG00000253102, MYCBPAP, AC021491.1, NME1-NME2, NME1, ENSG00000262518, MMD, TMEM100, DGKE, C17orf67, COIL, AKAP1, AKAP1-DT, MSI2,
ENSG00000286732, ENSG00000279281, VEZF1, ENSG00000280233, ENSG00000279069, DYNLL2, DYNLL2-DT, MIR142, MIR142HG, SUPT4H1, MTMR4, LOC124904154, TRIM37, LOC124904039, PRR11, SKA2, SMG8, YPEL2, VMP1, PTRH2, RNFT1, RNFT1-DT, ENSG00000280852, LOC100996660, AC025048.7,
AC025048.1, SCARNA20, CHCT1, PPM1D, TLK2, CYB561, ACE, DCAF7, ENSG00000288894, LIMD2, ENSG00000279369, PSMC5, FTSJ3, TCAM1P, ERN1, ENSG00000289957, SNORD104, SNHG25, SNORA50C, ENSG00000281311, CEP112, RN7SL735P, RNA5SP445, RNU6-928P, HELZ,
ENSG00000266473, AC007448.5, RN7SL756P, C17orf58, SLC16A6, ARSG, MAP2K6, ENSG00000267653, SOX9, SOX9-AS1, CDC42EP4, RPL38, TTYH2, MGC16275, GPRC5C, CD300A, FDXR, CDR2L, ARMC7, JPT1, NUP85, MRPS7, GGA3, AC011933.4, GRB2,
ITGB4, H3-3B, WBP2, TRIM65, AC087289.2, MRPL38, FBF1, EXOC7, PRPSAP1, AANAT, UBE2O, RHBDF2, SNHG16, AC015802.4, JMJD6, METTL23, MIR636, RNU6-97P, MGAT5B, AC016168.1, SNHG20, SCARNA16, MIR6516, AC021683.6, TK1,
AFMID, BIRC5, CANT1, SLC26A11, SGSH, RNF213, RPTOR, ENSG00000289764, BAIAP2, BAIAP2-DT, TEPSIN, SLC38A10, RENO1, BAHCC1, HGS, ARL16, SLC25A10, MCRIP1, PCYT2, SIRT7, MAFG, MILIP, ASPSCR1, LRRC45, CENPX,
DCXR, DCXR-DT, DUS1L, FASN, CCDC57, CSNK1D, ENSG00000287737, CYBC1, NARF, NARF-AS2, FOXK2, AC124283.1, FN3KRP, ENSG00000263063, TBCD, METRNL, AP001178.3, ENOSF1, SMCHD1, CBX3P2, MYL12A, AP005329.3, MYL12B, MYL12-AS1, L3MBTL4,
ARHGAP28, ENSG00000266441, PTPRM, TWSG1, TWSG1-DT, AP001033.3, RAB31, VAPA, AP005209.2, NAPG, AP001180.2, PIEZO2, ENSG00000263682, CHMP1B, ENSG00000266955, CEP76, PSMG2, AP005482.2, CEP192, ENSG00000266969, ENSG00000267239, MIR4526, RNU6-316P, GREB1L, GREB1L-DT,
MIB1, CABLES1, RMC1, NPC1, TTC39C, OSBPL1A, PSMA8, TAF4B, KCTD1, DSG2, B4GALT6, AC017100.1, RNA5SP453, GAREM1, LOC112268208, ENSG00000228835, DTNA, DTNA-AS1, ZSCAN30, ZNF271P, AC011815.1, ZNF24, GALNT1, RMP24, ENSG00000278986,
RPRD1A, TPGS2, KIAA1328, SETBP1-DT, SETBP1, LOC100422497, ATP5F1A, HAUS1, PIAS2, KATNAL2, IER3IP1, ENSG00000267228, ENSG00000267764, DYM-AS1, DYM, ENSG00000267591, MYO5B, CXXC1, ME2, ENSG00000280098, SNORA37, LOC105372126, ONECUT2, ATP8B1-AS1, NEDD4L,
AC105105.1, MALT1, MALT1-AS1, ZNF532, ENSG00000224367, SEC11C, LMAN1, PMAIP1, RELCH, PIGN, TNFRSF11A, ENSG00000267487, RTTN, LOC105372180, SOCS6, TIMM21, FBXO15, CYB5A, CNDP2, AC015819.2, ZNF516, ZNF516-DT, ENSG00000266256, ZNF236, ZNF236-DT,
ATP9B, NFATC1, SLC66A2, AC114341.2, TXNL4A, RBFA, AC090360.1, PARD6G-AS1, PARD6G, POLRMT, FGF22, RNF126, AC004156.1, FSTL3, MED16, RNU6-9, KISS1R, WDR18, ENSG00000279753, ABCA7, POLR2E, SBNO2, STK11, ATP5F1D, MIDN,
ENSG00000288704, FAM174C, DAZAP1, RPS15, MEX3D, MBD3, ATP8B3, CSNK1G2, BTBD2, IZUMO4, MOB3A, DOT1L, JSRP1, TIMM13, LMNB2, RN7SL121P, AC092068.2, ZNF554, ZNF77, NCLN, LOC105372244, ENSG00000279599, SMIM24, DOHH, FZR1,
HMG20B, PIP5K1C, TJP3, DAPK3, ZBTB7A, MAP2K2, YJU2, ENSG00000280247, SH3GL1, CHAF1A, UBXN6, MYDGF, PLIN3, UHRF1, KDM4B, LOC105372253, PTPRS, SAFB2, SAFB, HSD11B1L, MICOS13, NDUFA11, ENSG00000267740, VMAC, ENSG00000267314,
RANBP3, RANBP3-DT, ENSG00000284490, MLLT1, ALKBH7, GTF2F1, ENSG00000214347, MIR6790, TNFSF9, TNFSF14, GPR108, MIR6791, ENSG00000269680, ENSG00000290427, ZNF557, MBD3L3, INSR, MCOLN1, TRAPPC5, EVI5L, CD320, ENSG00000167774, RPS28, NDUFA7, ANGPTL4,
RAB11B, MIR4999, RAB11B-AS1, HNRNPM, ZNF558, ZNF699, ZNF559, ZNF559-ZNF177, ZNF266, ENSG00000287275, ZNF121, PIN1, PIN1-DT, SHFL, P2RY11, MIR4322, S1PR2, ICAM5, ICAM4-AS1, RAVER1, AC114271.1, ICAM3, CDC37, MIR1181, ATG4D,
KRI1, SLC44A2, PRKCSH, ODAD3, ELOF1, ZNF627, ZNF69, ZNF433-AS1, ENSG00000286098, ZNF791, ZNF490, WDR83OS, ENSG00000269590, FBXW9, TRIR, GET3, JUNB, PRDX2, THSD8, DNASE2, AC020934.2, GCDH, SYCE2, MIR5695, CALR,
DAND5, TRMT1, NACC1, ENSG00000267598, AC011446.3, MRI1, C19orf53, AC008686.1, ZSWIM4, ENSG00000267519, BRME1, CC2D1A, RLN3, IL27RA, AC022098.2, MIR1199, ENSG00000141858, PRKACA, ADGRL1, PKN1, TECR, CLEC17A, RN7SL337P, RN7SL842P, ADGRE3,
ZNF333, EPHX3, BRD4, LOC124904643, AKAP8, AC005785.1, WIZ, ENSG00000279198, RAB8A, HSH2D, AP1M1, AC020911.3, ENSG00000289333, KLF2, EPS15L1, ENSG00000289330, C19orf44, CALR3, AC008764.7, MED26, ENSG00000141979, SMIM7, ENSG00000268790, MYO9B, HAUS8,
NR2F6, AC010463.3, MRPL34, TMEM221, CCDC124, RNA5SP468, MAST3, MPV17L2, AC005759.1, MIR3188, PGPEP1, GDF15, MIR3189, SSBP4, ISYNA1, FKBP8, REX1BD, CRTC1, SUGP2, ARMC6, TSSK6, NDUFA13, ENSG00000258674, LPAR2, ZNF253,
ZNF93, LOC105372316, ZNF714, ZNF43, ZNF724, ENSG00000269107, ENSG00000283201, AC092329.4, AC005381.1, C19orf12, ENSG00000289030, ZNF536, ZNF507, PDCD5, ANKRD27, RGS9BP, NUDT19, ENSG00000267475, CEP89, FAAP24, AC008738.1, CEBPA, CEBPA-DT, KCTD15, LSM14A,
AC010504.1, ZNF302, SCGB2B2, ENSG00000279329, ZNF30, ENSG00000270876, SCN1B, HPN-AS1, ENSG00000285526, FXYD3, USF2, HAMP, CD22, HAUS5, HAUS5-DT, RBM42, KMT2B, PROSER3, PRODH2, TBCB, POLR2I, ENSG00000279504, CAPNS1, AC092295.1, ZNF260,
ZNF529, ZNF529-AS1, ZNF382, ZNF567, ENSG00000225975, ZNF875, ZNF527, ZNF540, ZNF571-AS1, ZNF571, ZFP30, ZNF781, ZNF607, ENSG00000267552, SIPA1L3, WDR87, TSLIG3C, RYR1, MAP4K1, EIF3K, ACTN4, AC011455.1, ENSG00000269547, GMFG, SAMD4B,
AC011445.2, ZFP36, MIR4530, PLEKHG2, RPS16, TIMM50, DLL3, EID2B, AC011500.3, DYRK1B, ENSG00000187534, ZNF780B, MAP3K10, SERTAD1, AC010271.2, BLVRB, SPTBN4, EGLN2, TMEM91, TGFB1, PCAT19, ENSG00000269800, AC243960.3, ENSG00000289298, CD79A,
RABAC1, DEDD2, CIC, ETHE1, ZNF576, SRRM5, ZNF45, ZNF227, ZNF180, ENSG00000288773, TOMM40, ENSG00000267282, AC011481.1, CLASRP, ZNF296, GEMIN7, ENSG00000267348, PPP1R37, TRAPPC6A, BLOC1S3, FOSB, EML2, FBXO46, SIX5, ENSG00000268434,
DMWD, RSPH6A, FOXA3, IRF2BP1, PPP5C, AC008622.2, ARHGAP35, BBC3, INAFM1, AC010519.1, NOP53, SELENOW, PLA2G4C, CARD8-AS1, KDELR1, SULT2B1, AC008403.3, BAX, GYS1, RUVBL2, SAXO3, DKKL1, PIH1D1, ALDH16A1, FLT3LG,
ENSG00000273189, MIR150, FCGRT, PRRG2, NOSIP, PRR12, MED25, AKT1S1, ATF5, NUP62, KCNC3, C19orf48P, KLK6, AC011483.1, CTU1, ENSG00000269021, ENSG00000267905, ENSG00000269403, SIGLEC10, FPR1, ZNF614, ZNF432, AC011468.5, MIR643, ZNF480,
AC010320.3, ZNF808, ZNF701, ZNF816, ZNF816-ZNF321P, ZNF160, ZNF761, TPM3P9, ENSG00000269842, MYADM, PRPF31, TFPT, MBOAT7, TTYH1, ENSG00000235181, LILRB1, AC010327.8, KMT5C, AC020922.4, RPL28, ZNF628, ENSG00000269859, NAT14, ZNF524, FIZ1,
EPN1, AC008735.2, ZNF444, ZNF583, ZNF71, ZIM2-AS1, ZNF547, TRAPPC2B, ENSG00000268133, ZNF749, ZNF549, ZNF550, ZNF551, ENSG00000269026, ZNF154, ZNF671, ENSG00000268750, ZNF587B, ZNF606, ZNF606-AS1, LOC124904784, ZNF544, ENSG00000283515, ZNF497, ENSG00000252211,
ENSG00000268230, ENSG00000269054, RNF225, ZNF584, ENSG00000232098, ZBTB45, TRIM28, RN7SL525P, CHMP2A, SH3YL1, ACP1, ADI1, LOC124907725, ENSG00000286905, RSAD2, CMPK2, RNF144A, ENSG00000290050, ID2, ID2-AS1, ASAP2, ITGB1BP1, CPSF3, ADAM17, ENSG00000271855,
TAF1B, GRHL1, LOC105373422, ODC1, ENSG00000257135, SLC66A3, TRIB2, AC009486.2, RAD51AP2, VSNL1, SMC6, GEN1, SDC1, PUM2, RHOB, ENSG00000290108, HS1BP3, AC009242.1, ATAD2B, UBXN2A, SF3B6, FAM228B, PFN4, NCOA1, ADCY3,
DNAJC27, DNAJC27-AS1, DNMT3A, ENSG00000289567, DTNB, ENSG00000187536, ENSG00000227133, SLC35F6, CENPA, TMEM214, OST4, KHK, CAD, SLC30A3, GTF3C2, GTF3C2-AS2, ZNF513, FOSL2, WDR43, CLIP4, LBH, SLC30A6, SLC30A6-DT, TTC27, RASGRP3,
STRN, NDUFAF7, CEBPZ, PRKD3, PRKD3-DT, CDC42EP3, RMDN2, CYP1B1, RNU6-951P, HNRNPLL, ENSG00000235586, MAP4K3, MAP4K3-DT, ENSG00000289013, LINC02898, KCNG3, AC010883.3, SRBD1, PRKCE, LINC01820, RHOQ, ATP6V1E2, TTC7A, MCFD2, RPL18AP6,
MSH6, PPP1R21, ENSG00000272663, LOC105369165, PSME4, AC008280.3, ENSG00000289065, SPTBN1, EML6, RTN4, ENSG00000227799, CCDC88A, PPP4R3B-DT, PPP4R3B, VRK2, AC068193.1, BCL11A, REL, REL-DT, ENSG00000212978, DEMA1, AHSA2P, FAM161A, ENSG00000289247, COMMD1,
B3GNT2, EHBP1, EHBP1-AS1, AFTPH, ENSG00000260101, MEIS1, ETAA1, LINC01829, GFPT1, NFU1, ANXA4, AC016700.3, TIMCC, AC022201.2, ANKRD53, NAGK, AC007881.3, PAIP2B, ZNF638, EMX1, SMYD5, CCT7, FBXO41, TPRKB, DUSP11,
BOLA3, BOLA3-DT, AC073263.2, INO80B, INO80B-WBP1, MOGS, AC005041.5, TTC31, CCDC142, PCGF1, LOXL3, DOK1, POLE4, GCFC2, AC005034.6, SUCLG1, ENSG00000289076, TMSB10, AC022210.2, ENSG00000290085, SH2D6, AC062037.3, TMEM150A, SFTPB, IMMT,
AC009309.1, CHMP3, CD8A, KRCC1, RPIA, IGKJ5, IGKV4-1, ENSG00000197794, IGKV3-11, IGKV1-22, IGKV2-28, IGKV1D-8, MRPS5, ADRA2B, TMEM127, CIAO1, SNRNP200, ITPRIPL1, NCAPH, LOC105373496, ARID5A, CNNM4, CNNM3, ENSG00000289135, SEMA4C,
ANKRD36, COX5B, INPP4A, AFF3, AC092667.1, CHST10, PDCL3, ENSG00000230140, IL1R1, LINC01102, LINC01159, TGFBRAP1, TSLIG2, ENSG00000272994, FHL2, UXS1, RANBP2, CCDC138, BUB1, LOC105373554, ACOXL-AS1, ZC3H8, TTL, SLC20A1, ENSG00000237753,
LINC01191, AC110769.1, INSIG2, EPB41L5, GYPC, MAP3K2-DT, WDR33, POLR2D, HS6ST1, AMER3, LOC124907890, ARHGEF4-AS1, TMEM163, ENSG00000287463, RAB3GAP1, MIR128-1, ENSG00000289974, ARHGAP15, QTMAN-AS1, QTMAN, ZEB2-AS1, ACVR2A, ORC4, MBD5, EPC2,
RBM43, ARL5A, CACNB4, AC079790.1, STAM2, AC079790.2, NR4A2, ACVR1, MIR6888, WDSUB1, CD302, AC009961.4, LY75, LY75-CD302, PSMD14, PSMD14-DT, DPP4, ENSG00000230918, GCA, COBLL1, AC019197.1, AC011303.1, TTC21B, SCN1A, B3GALT1
